epidermal growth factor binding
Rattus norvegicus, Gene Ontology annotations

Binding to epidermal growth factor.

Identifier: GO:0048408
Synonyms: EGF binding
Parent terms: is a growth factor binding; is a hormone binding
Aspect: molecular function
Evidence codes: IMP mutant phenotype; ISO sequence orthology

Genes annotated directly (3):
- Sec61b (SEC61 translocon subunit beta): enables, ISO
- Shc1 (SHC adaptor protein 1): enables, ISO
- Egfr (epidermal growth factor receptor): enables, IMP PMID:15486316; ISO
